Organism: Homo sapiens
Source: miEAA, NPInter mature

microRNAs (27):
hsa-miR-365b-3p, hsa-miR-149-3p, hsa-miR-760, hsa-miR-618, hsa-miR-938, hsa-miR-505-3p, hsa-miR-152-3p, hsa-miR-512-3p, hsa-miR-616-3p, hsa-miR-146b-3p, hsa-miR-148a-3p, hsa-miR-3152-3p, hsa-miR-610, hsa-miR-3199, hsa-miR-570-3p, hsa-miR-199b-3p, hsa-miR-888-3p, hsa-miR-421, hsa-miR-874-3p, hsa-miR-3180-3p, hsa-miR-199a-3p, hsa-miR-365a-3p, hsa-miR-1322, hsa-miR-576-3p, hsa-miR-373-3p,
hsa-miR-561-3p, hsa-miR-148b-3p

microRNA set: CPT1A
